2q37 deletion syndrome
Homo sapiens, Enrichr library Rare Diseases AutoRIF ARCHS4 Predictions

Set type: genes associated with a disease
Resource: https://amp.pharm.mssm.edu/geneshot/

Genes (200):
ABHD17A, ABL1, ACAP3, ACIN1, ADD1, AGPAT3, AKT1, AKT1S1, ANAPC2, ANKRD52, AP3D1, ARFGAP1, ARHGEF17, ATN1, ATXN2L, ATXN7L3, BAG6, BCAR1, BCL9L, BTBD2, CABIN1, CAMTA2, CAPN15, CARM1, CCAR2,
CD81, CDC42BPB, CENPB, CEP170B, CHD3, CHPF, CHPF2, CIC, CLASRP, CLCN7, CLIP2, CLPTM1, CNOT12, COL16A1, COL6A1, COL6A2, CSNK1G2, CTIF, DAB2IP, DAPK3, DCAF15, DGKZ, DNAJB2, DNM2, DVL3,
EML3, EPN1, ERF, EXOC7, FAM168B, FBRS, FBXL19, FKBP10, GAK, GIT1, GNB1, GNB2, GRINA, GTF3C1, HDAC7, HNRNPUL1, HTT, INF2, INPPL1, INTS1, KDM5C, KIF1C, KLC2, KMT2B, LAMB2,
LENG8, LMF2, LRP1, LTBP3, LZTS2, MAFK, MAN2C1, MAP4, MAP7D1, MAPK8IP3, MBD3, MEGF8, MGRN1, MIB2, MINK1, MLLT1, MLLT6, MOGS, MPRIP, MRC2, MTA1, MTSS2, MXD4, MYH9, MYO9B,
NACC1, NCOR2, NDST1, NELFB, NEURL4, NFE2L1, NFIX, NISCH, NOP9, NUCB1, NUMA1, OGFR, PACS1, PCNX3, PHRF1, PIEZO1, PIP5K1C, PKD1, PKD1P1, PKN1, PLCG1, PLEKHM2, PLXNA1, PLXNB2, PNPLA6,
POFUT2, PPP1R12C, PPP1R9B, PPP6R1, PPP6R2, PRKACA, PRR12, PRRC2A, PRRC2B, PTPA, PTPN23, RAI1, RALGDS, RANGAP1, REXO1, RP11-1212A22.1, RP11-958N24.1, RUSF1, SBF1, SBNO2, SCAF1, SCARF2, SCRIB, SDF4, SEC16A,
SEC61A1, SELENON, SEPTIN9, SF1, SGSM2, SH2B1, SH3BP5L, SH3GLB2, SIN3B, SKI, SLC12A4, SLC38A10, SLC4A2, SMG5, SNRNP70, SORBS3, SPTAN1, SRCAP, SREBF2, SRRM2, STRN4, SUPT5H, SUPT6H, SYMPK, TAF1C,
TAOK2, TBC1D9B, TFE3, TIMP2, TLE5, TMEM184B, TMEM259, TNK2, TNPO2, TNRC18, TOM1L2, TSC2, TTYH3, TUBGCP6, U2AF2, UPF1, USF2, USP19, XAB2, ZC3H7B, ZDHHC8, ZMIZ2, ZNF316, ZNF865, ZSWIM8
